GDP-4-dehydro-D-rhamnose reductase activity
Homo sapiens, Gene Ontology annotations

Catalysis of the reaction: GDP-6-deoxy-D-mannose + NAD(P)+ = GDP-4-dehydro-6-deoxy-D-mannose + NAD(P)H + H+. In the reverse reaction, a mixture of GDP-D-rhamnose and its C-4 epimer is formed.

Identifier: GO:0042356
Parent terms: is a oxidoreductase activity, acting on the CH-OH group of donors, NAD or NADP as acceptor
Aspect: molecular function
Evidence codes: TAS traceable author statement

Genes annotated directly (1):
- GFUS (GDP-L-fucose synthase): enables, TAS PMID:11698403
